Organism: Homo sapiens
Source: miEAA, miRTarBase mature

microRNAs (3):
hsa-miR-34a-5p hsa-miR-375-3p hsa-miR-98-5p

microRNA set: BIRC3
